Organism: Homo sapiens
Source: Enrichr library Rummagene transcription factors
Set type: gene sets mined from supplementary tables of open-access papers
Resource: https://rummagene.com/

Genes (95):
- HERC6 (HECT and RLD domain containing E3 ubiquitin protein ligase family member 6)
- TASL (TLR adaptor interacting with endolysosomal SLC15A4)
- DOCK4 (dedicator of cytokinesis 4)
- ZCCHC2 (zinc finger CCHC-type containing 2)
- ZNFX1 (zinc finger NFX1-type containing 1)
- TNFAIP6 (TNF alpha induced protein 6)
- PARP9 (poly(ADP-ribose) polymerase family member 9)
- ISG20 (interferon stimulated exonuclease gene 20)
- ACOT9 (acyl-CoA thioesterase 9)
- CMPK2 (cytidine/uridine monophosphate kinase 2)
- PNPT1 (polyribonucleotide nucleotidyltransferase 1)
- NAPA (NSF attachment protein alpha)
- NTNG2 (netrin G2)
- GTPBP2 (GTP binding protein 2)
- TNFSF10 (TNF superfamily member 10)
- DHX58 (DExH-box helicase 58)
- DAPP1 (dual adaptor of phosphotyrosine and 3-phosphoinositides 1)
- IFIT1B (interferon induced protein with tetratricopeptide repeats 1B)
- IFIT1 (interferon induced protein with tetratricopeptide repeats 1)
- OAS3 (2'-5'-oligoadenylate synthetase 3)
- RSAD2 (radical S-adenosyl methionine domain containing 2)
- USP18 (ubiquitin specific peptidase 18)
- ABTB2 (ankyrin repeat and BTB domain containing 2)
- TOR1B (torsin family 1 member B)
- SP110 (SP110 nuclear body protein)
- GBP1 (guanylate binding protein 1)
- APOL1 (apolipoprotein L1)
- USP25 (ubiquitin specific peptidase 25)
- SHISA5 (shisa family member 5)
- IFI35 (interferon induced protein 35)
- ISG15 (ISG15 ubiquitin like modifier)
- BATF2 (basic leucine zipper ATF-like transcription factor 2)
- OAS1 (2'-5'-oligoadenylate synthetase 1)
- UBE2L6 (ubiquitin conjugating enzyme E2 L6)
- RBCK1 (RANBP2-type and C3HC4-type zinc finger containing 1)
- STAT2 (signal transducer and activator of transcription 2)
- PARP12 (poly(ADP-ribose) polymerase family member 12)
- IFIT2 (interferon induced protein with tetratricopeptide repeats 2)
- IFI44 (interferon induced protein 44)
- UNC93B1 (unc-93B1 regulator of TLR signaling)
- SPATS2L (spermatogenesis associated serine rich 2 like)
- RIGI (RNA sensor RIG-I)
- IFIT3 (interferon induced protein with tetratricopeptide repeats 3)
- TRIM26 (tripartite motif containing 26)
- TMEM123 (transmembrane protein 123)
- NUB1 (negative regulator of ubiquitin like proteins 1)
- GBP2 (guanylate binding protein 2)
- XAF1 (XIAP associated factor 1)
- MX2 (MX dynamin like GTPase 2)
- CHMP5 (charged multivesicular body protein 5)
- MOV10 (Mov10 RNA helicase)
- RAB8A (RAB8A, member RAS oncogene family)
- AGRN (agrin)
- PYHIN1 (pyrin and HIN domain family member 1)
- TAP2 (transporter 2, ATP binding cassette subfamily B member)
- IFIH1 (interferon induced with helicase C domain 1)
- MNDA (myeloid cell nuclear differentiation antigen)
- LYSMD2 (LysM domain containing 2)
- USP41P (ubiquitin specific peptidase 41, pseudogene)
- TRAFD1 (TRAF-type zinc finger domain containing 1)
- MAD2L1BP (MAD2L1 binding protein)
- EXOC3L1 (exocyst complex component 3 like 1)
- GALM (galactose mutarotase)
- SERPING1 (serpin family G member 1)
- PLSCR1 (phospholipid scramblase 1)
- EIF2AK2 (eukaryotic translation initiation factor 2 alpha kinase 2)
- PML (PML nuclear body scaffold)
- PHF11 (PHD finger protein 11)
- MX1 (MX dynamin like GTPase 1)
- APOL2 (apolipoprotein L2)
- SHFL (shiftless antiviral inhibitor of ribosomal frameshifting)
- DRAP1 (DR1 associated protein 1)
- IFITM2 (interferon induced transmembrane protein 2)
- CACNA1A (calcium voltage-gated channel subunit alpha1 A)
- IFITM1 (interferon induced transmembrane protein 1)
- SAMD9L (sterile alpha motif domain containing 9 like)
- TREX1 (three prime repair exonuclease 1)
- IL1RN (interleukin 1 receptor antagonist)
- ZBP1 (Z-DNA binding protein 1)
- TDRD7 (tudor domain containing 7)
- CD274 (CD274 molecule)
- NMI (N-myc and STAT interactor)
- IFITM3 (interferon induced transmembrane protein 3)
- KPTN (kaptin, actin binding protein)
- TRIM38 (tripartite motif containing 38)
- RSPH9 (radial spoke head component 9)
- GBP3 (guanylate binding protein 3)
- NT5C3A (5'-nucleotidase, cytosolic IIIA)
- FFAR2 (free fatty acid receptor 2)
- TNFSF13B (TNF superfamily member 13b)
- IRF7 (interferon regulatory factor 7)
- OASL (2'-5'-oligoadenylate synthetase like)
- DISC1 (DISC1 scaffold protein)
- TRIM6 (tripartite motif containing 6)
- OAS2 (2'-5'-oligoadenylate synthetase 2)

Gene list: PMC4580625-pone.0138726.s006.xlsx-Immune Molecular modules-IRF7 Mod IRF7
Study: PMC4580625
